GO term: regulation of chemokine (C-X-C motif) ligand 2 production
Species: Homo sapiens
Database: Gene Ontology annotations
Description: Any process that modulates the frequency, rate or extent of chemokine (C-X-C motif) ligand 2 production.
Identifier: GO:2000341
Synonyms: regulation of CXCL2 production; regulation of MIP-2 production; regulation of MIP2 production; regulation of SCYB2 production
Parent terms: is a regulation of chemokine production
Regulates: regulates chemokine (C-X-C motif) ligand 2 production
Child terms with annotated genes: negative regulation of chemokine (C-X-C motif) ligand 2 production (6); positive regulation of chemokine (C-X-C motif) ligand 2 production (10)
Aspect: biological process
Evidence codes: IDA direct assay

Genes annotated directly (2):
- F2RL1 (F2R like trypsin receptor 1): involved in, IDA PMID:21501162
- FOXP1 (forkhead box P1): involved in, IDA PMID:18799727

Further genes annotated to more specific terms (16):
- CD74 (CD74 molecule)
- DEFB124 (defensin beta 124)
- HMGB1 (high mobility group box 1)
- KLF4 (KLF transcription factor 4)
- LPL (lipoprotein lipase)
- MAP2K5 (mitogen-activated protein kinase kinase 5)
- MIF (macrophage migration inhibitory factor)
- MIR146A (microRNA 146a)
- MIR766 (microRNA 766)
- OAS1 (2'-5'-oligoadenylate synthetase 1)
- OAS3 (2'-5'-oligoadenylate synthetase 3)
- POSTN (periostin)
- TGFB1 (transforming growth factor beta 1)
- TIRAP (TIR domain containing adaptor protein)
- TLR4 (toll like receptor 4)
- TNF (tumor necrosis factor)
